Gene list: Blue cone monochromatism
Species: Homo sapiens
Database: Enrichr library Rare Diseases AutoRIF Gene Lists
Set type: genes associated with a disease
Resource: https://amp.pharm.mssm.edu/geneshot/

Genes (15):
- CDR1 (cerebellar degeneration related 1)
- CNGA3 (cyclic nucleotide gated channel subunit alpha 3)
- CNGB3 (cyclic nucleotide gated channel subunit beta 3)
- COIL (coilin)
- ERG (ETS transcription factor ERG)
- INS (insulin)
- MYC (MYC proto-oncogene, bHLH transcription factor)
- OPN1LW (opsin 1, long wave sensitive)
- OPN1MW (opsin 1, medium wave sensitive)
- PGD (phosphogluconate dehydrogenase)
- RPE (ribulose-5-phosphate-3-epimerase)
- RPE65 (retinoid isomerohydrolase RPE65)
- SOX3 (SRY-box transcription factor 3)
- SRL (sarcalumenin)
- SST (somatostatin)
